GO Biological Process Annotations 2023
Organism: Homo sapiens
Source: Harmonizome
curated annotations of genes with biological processes

## neutrophil-mediated killing of gram-negative bacterium
The directed killing of a gram-negative bacterium by a neutrophil. (Gene Ontology, GO_0070945)
Genes: ELANE, F2, TREM1

## intracellular oxygen homeostasis
A homeostatic process involved in the maintenance of an internal steady state of oxygen within an organism or cell. (Gene Ontology, GO_0032364)
Genes: ALAS2, CIAO3, EGLN1, HIF1A, SOD2, WNT7B

## regulation of arginase activity
Genes: CD200

## motor neuron migration
The orderly movement of a motor neuron from one site to another. A motor neuron is an efferent neuron that passes from the central nervous system or a ganglion toward or to a muscle and conducts an impulse that causes movement. (Gene Ontology, GO_0097475)
Genes: NELL1, VEGFA

## glycine biosynthetic process
The chemical reactions and pathways resulting in the formation of glycine, aminoethanoic acid. (Gene Ontology, GO_0006545)
Genes: AGXT, AGXT2, SHMT1, SHMT2

## cellular response to vitamin D
Any process that results in a change in state or activity of a cell (in terms of movement, secretion, enzyme production, gene expression, etc.) as a result of a vitamin D stimulus. (Gene Ontology, GO_0071305)
Genes: CYP24A1, CYP27B1, FES, PIM1, SFRP1

## picolinic acid metabolic process
Genes: ACMSD

## peptidyl-lysine demalonylation
The process of removing a malonyl group (CO-CH2-CO) from an malonylated lysine residue in a peptide or protein. (Gene Ontology, GO_0036047)
Genes: SIRT5

## propylene metabolic process
The chemical reactions and pathways involving propylene, an alkene produced by catalytic or thermal cracking of hydrocarbons or as a by-product of petroleum refining. It is used mainly in the preparation of alkylates for gasoline and in the production of polypropylene, acrylonitrile, propylene oxide and a number of other industrial chemicals. (Gene Ontology, GO_0018964)
Genes: GRIN1

## sebaceous gland development
The process whose specific outcome is the progression of the sebaceous gland over time, from its formation to the mature structure. (Gene Ontology, GO_0048733)
Genes: GATA6, WNT10A

## positive regulation of synaptic vesicle recycling
Any process that activates or increases the frequency, rate or extent of synaptic vesicle recycling. (Gene Ontology, GO_1903423)
Genes: ABCA13, NLGN1, PLAA, TOR1A

## metanephric distal tubule development
The process whose specific outcome is the progression of the metanephric distal tubule over time, from its formation to the mature structure. The metanephric distal tubule is a metanephric nephron tubule that begins at the metanephric macula densa and extends to the metanephric connecting tubule. (Gene Ontology, GO_0072235)
Genes: PAX2, PAX8, PKD1, PKD2, POU3F3

## dAMP biosynthetic process
Genes: DGUOK

## ureter smooth muscle development
Genes: BMP4

## dTTP catabolic process
Genes: DCTPP1

## positive regulation of thymocyte apoptotic process
Any process that activates or increases the frequency, rate or extent of thymocyte death by apoptotic process. (Gene Ontology, GO_0070245)
Genes: ADAM8, TP53, ZC3H8

## uracil catabolic process
The chemical reactions and pathways resulting in the breakdown of uracil, 2,4-dioxopyrimidine, one of the pyrimidine bases occurring in RNA, but not in DNA. (Gene Ontology, GO_0006212)
Genes: DPYD, DPYS

## cell proliferation involved in metanephros development
The multiplication or reproduction of cells, resulting in the expansion of the population in the metanephros. (Gene Ontology, GO_0072203)
Genes: OXSR1, PDGFRB, SHH, STAT1

## positive regulation of fibrinolysis
Any process that activates, maintains or increases the frequency, rate or extent of fibrinolysis, an ongoing process that solubilizes fibrin, resulting in the removal of small blood clots. (Gene Ontology, GO_0051919)
Genes: F11, F12, KLKB1, PLG

## neurotransmitter catabolic process
The chemical reactions and pathways resulting in the breakdown of any of a group of substances that are released on excitation from the axon terminal of a presynaptic neuron of the central or peripheral nervous system and travel across the synaptic cleft to either excite or inhibit the target cell. (Gene Ontology, GO_0042135)
Genes: ABAT, ACHE, ALDH5A1, BCHE, HNMT

## diacylglycerol catabolic process
The chemical reactions and pathways resulting in the breakdown of diacylglycerol, a glyceride in which any two of the R groups (positions not specified) are acyl groups while the remaining R group can be either H or an alkyl group. (Gene Ontology, GO_0046340)
Genes: APOA2, DAGLA, DAGLB, LIPE

## regulation of neuronal signal transduction
Any process that modulates the frequency, rate or extent of neuronal signal transduction. (Gene Ontology, GO_1902847)
Genes: CLU

## regulation of myofibroblast contraction
Genes: PDPN

## neuroblast division in subventricular zone
The division of neuroblasts in the subventricular zone of the forebrain. The interneuron precursors that these cells give rise to include adult olfactory bulb interneurons and migrate tangentially. (Gene Ontology, GO_0021849)
Genes: AKNA, NUMB, NUMBL

## propionate catabolic process
The chemical reactions and pathways resulting in the breakdown of propionate, the anion derived from propionic acid. (Gene Ontology, GO_0019543)
Genes: PCK1, PCK2

## imitative learning
Learning in which new behaviors are acquired through imitation. (Gene Ontology, GO_0098596)
Genes: CNTNAP2, HTT, NRXN1, NRXN2, SHANK3, STRA6

## endomitotic cell cycle
A mitotic cell cycle in which chromosomes are replicated and sister chromatids separate, but spindle formation, nuclear membrane breakdown and nuclear division do not occur, resulting in an increased number of chromosomes in the cell. (Gene Ontology, GO_0007113)
Genes: CIB1, PLK3

## intracellular distribution of mitochondria
Any process that establishes the spatial arrangement of mitochondria within the cell. (Gene Ontology, GO_0048312)
Genes: ARMC1, CLUH, DNM1L, LRRK2, MAPT

## mitochondrial large ribosomal subunit assembly
Genes: DDX28, DHX30, FASTKD2, MRM2

## regulation of response to nutrient levels
Any process that modulates the frequency, rate or extent of a response to nutrient levels. (Gene Ontology, GO_0032107)
Genes: GHRL, MT3, PRKCG, SNW1

